Sinus cancer
Homo sapiens, Enrichr library Rare Diseases GeneRIF ARCHS4 Predictions

Set type: genes associated with a disease
Resource: https://www.ncbi.nlm.nih.gov/gene/about-generif

Genes (200):
BLTP2 INTS1 PSAP ATXN7L3 TMEM63B GNB2 GAK TTYH3 NECTIN2 CENPB NACC1 MOGS HDLBP RRBP1 SEPTIN9 SZRD1 RAB35 CALR ABL1 NOP9 RAB5C ITGB5 GNAI2 SNX33 CDC42BPB
GNS AP3D1 ANXA11 TFE3 MAPKAP1 CNOT12 ABCC1 NELFB ABCD1 TPM4 HNRNPL KDM5C KHSRP CTSB PKM WDR1 CCDC71 TPD52L2 SLC39A7 SCAF1 U2AF2 AKT1S1 OGFR WDR81 PI4K2A
PRKCSH SQOR TNIP1 CLPTM1 INPPL1 PPP6R1 CTSD EIF4G1 ZC3H12A BAX PNPLA6 EHD4 MINK1 PACSIN2 CD68 ZC3H7B ARHGEF11 VPS37C RAPGEF1 SBNO2 MAPKAPK2 CARM1 GRINA PTBP1 PLEKHO2
SNX9 MYO9B CHPF2 SURF4 B4GALT5 ANAPC2 MYO1C PRRC2A AKT1 NAGLU ATP13A3 CCAR2 NCOR2 PHRF1 TAOK2 ACTN4 SRC LRP1 YKT6 SPHK1 TRAF7 SEC16A APLP2 GCN1 STRN4
MAFG SPSB1 CAPZB UNC93B1 FOSL2 TMEM127 CMTR1 KHNYN LAMP1 ATXN2L ANKRD52 TMBIM1 SLC16A3 GAA LRP10 TRIP10 MMP14 TMEM259 NIBAN2 CYFIP1 TRIM25 PTPN1 DNM2 CERS2 GATAD2A
IL13RA1 UBE2Z GRN MVP CEBPB PLXND1 PLEKHM2 TBC1D9B P4HB SUPT6H NDST1 CHMP4B ARHGEF2 SEC61A1 GANAB IGF2R NFKB2 PLXNB2 SDF4 PCNX3 TICAM1 SLC12A4 IER3 TBC1D2B SELENON
KLF16 MYO1E CAPN1 CAPNS1 HNRNPUL1 MYH9 ARHGAP31 FURIN ISY1-RAB43 GPR107 LASP1 METRNL MGAT1 LRRC59 CTNNA1 MLEC FLNA APH1A HEXB NFE2L1 SLC4A2 MGAT4B REXO1 SLC15A3 PLCB3
INF2 ZDHHC5 ERF TJP2 PFKFB3 ACIN1 BCL3 CLCN7 CTSZ SMG5 BAG6 FAM120A NUCB1 TNS3 MAN2B1 FLII UPF1 DLST SART1 RAD23B VAC14 AP1B1 CD81 ICAM1 TLN1
